Organism: Pseudomonas aeruginosa PAO1
Source: Gene Ontology annotations
Aspect: biological process
Evidence codes: IBA biological aspect of ancestor; IEA electronic annotation; IMP mutant phenotype

Genes annotated directly (6):
- PA1055 (monovalent cation/H+ antiporter subunit C): involved in, IMP PMID:16030218; IBA
- PA1057 (monovalent cation/H+ antiporter subunit E): involved in, IMP PMID:16030218; IBA
- PA1059 (monovalent cation/H+ antiporter subunit G): involved in, IMP PMID:16030218
- PA1054 (monovalent cation/H+ antiporter subunit A): involved in, IMP PMID:16030218; IBA
- PA1056 (monovalent cation/H+ antiporter subunit D): involved in, IMP PMID:16030218; IBA
- PA1058 (monovalent cation/H+ antiporter subunit F): involved in, IMP PMID:16030218

Genes annotated directly: involved in, IEA (8):
PA4822 nhaB PA2252 PA3573 PA3641 PA4136 PA2533 PA5473

Further genes annotated to more specific terms (2):
- nhaP (Na+/H+ antiporter NhaP)
- PA3660 (sodium/hydrogen antiporter)

GO term: sodium ion transmembrane transport
A process in which a sodium ion is transported from one side of a membrane to the other by means of some agent such as a transporter or pore.
Identifier: GO:0035725
Synonyms: sodium ion membrane transport
Parent terms: is a sodium ion transport; is a monoatomic cation transmembrane transport
Child terms with annotated genes: sodium ion import across plasma membrane (2)
